benign familial hematuria
Mus musculus, Alliance of Genome Resources disease annotations

A urinary system disease characterized by the presence of blood in the urine, thinning of the glomerular basement membrane and normal renal function that has material basis in heterozygous mutation in the COL4A3 gene or the COL4A4 gene on chromosome 2q36.3.

Identifier: DOID:0111365
Synonyms: BFH; familial hematuria; MICROSCOPIC HEMATURIA; Thin-Basement-Membrane Nephropathy; thin membrane nephropathy; TMN
Parent terms: is a autosomal dominant disease; is a Hematuria
Evidence codes: IEA electronic annotation

Associated genes (2):
- Col4a3 (collagen, type IV, alpha 3): implicated via orthology, IEA based on COL4A3 (Hsa)
- Col4a4 (collagen, type IV, alpha 4): implicated via orthology, IEA based on COL4A4 (Hsa)
